# neuropeptide receptor binding (GO:0071855)

Organism: Drosophila melanogaster
Source: FlyEnrichr library GO Molecular Function 2018
Set type: genes annotated to a Gene Ontology molecular function

Genes (15):
AstA Burs Capa CCAP Crz Dsk FMRFa Hug Ms NPF Pburs Proc SIFa sNPF Tk
